Organism: Homo sapiens
Source: Human Phenotype Ontology gene annotations

Genes with this phenotype in their diseases (6):
- FREM1 (FRAS1 related extracellular matrix 1): BNAR syndrome (OMIM:608980, 1/2)
- JPH2 (junctophilin 2): cardiomyopathy, dilated, 2E (OMIM:619492, 1/4)
- MYH7 (myosin heavy chain 7): Ebstein malformation of the tricuspid valve (ORPHA:1880, very frequent); dilated cardiomyopathy 1S (OMIM:613426, 1/4)
- NONO (non-POU domain containing octamer binding): Macrocephaly-intellectual disability-left ventricular non compaction syndrome (ORPHA:466791, occasional)
- TPM1 (tropomyosin 1): dilated cardiomyopathy 1Y (OMIM:611878, 2/5)
- YY1 (YY1 transcription factor): Gabriele-de Vries syndrome (ORPHA:506358, occasional)

Phenotype: Ebstein anomaly of the tricuspid valve
Ebstein's anomaly refers to an abnormally placed and deformed tricuspid valve characterized by apical displacement of the septal and posterior tricuspid valve leaflets, leading to atrialization of the right ventricle with a variable degree of malformation and displacement of the anterior leaflet.
Identifier: HP:0010316
Synonyms: Ebstein's anomaly; Ebstein's anomaly of the tricuspid valve; Ebstein's malformation
Parent terms: is a Abnormal tricuspid valve morphology
